# laminin-211 trimer

Organism: Gallus gallus
Source: Gene Ontology annotations
Aspect: cellular component
Evidence codes: IEA electronic annotation; ISS sequence or structural similarity

A laminin complex composed of alpha2, beta1 and gamma1 polypeptide chains.

Genes annotated directly (2):
- LAMA1 (laminin subunit alpha 1): part of, IEA
- LAMB1 (laminin subunit beta 1): part of, IEA; ISS

Identifier: GO:0005607
Synonyms: laminin-2 complex; laminin-211 complex
Parent terms: is a laminin trimer
